Organism: Homo sapiens
Source: miEAA, miRTarBase mature

microRNAs (2):
hsa-miR-192-5p, hsa-miR-193b-3p

microRNA set: ERFE
